ATP export
Macaca mulatta, Gene Ontology annotations

The directed movement of ATP out of a cell or organelle.

Identifier: GO:1904669
Parent terms: is a ATP transport
Aspect: biological process
Evidence codes: IEA electronic annotation

Genes annotated directly: involved in, IEA (5):
- ANKH (ANKH inorganic pyrophosphate transport regulator)
- CALHM1 (calcium homeostasis modulator 1)
- CALHM2 (calcium homeostasis modulator family member 2)
- CALHM3 (calcium homeostasis modulator 3)
- SLC17A9 (solute carrier family 17 member 9)
